# ZNF2 (zinc finger protein 2)

Organism: Homo sapiens
Source: ChEA3 tissue library, fibroblast
Content: genes co-expressed with the factor in samples of this tissue

Co-expressed genes (300):
CCL22, CYP17A1, AC063976.7, PMCHL1, IFITM2, SLC36A2, SCN3B, ZBTB8B, PRMT8, EXOC3L2, GP2, AC156455.2, MPIG6B, CSNK1A1, PTCHD1, IL10, CHP1, ARID5B, CFAP97D1, RP11-362F19.2, SLC9B1, TLR10, GNG7, EEF1GP1, MED31,
CRYZL1, PPP5D1P, PCDHB11, CDH17, RAP2B, TMC8, DPYSL2, MTPAP, ACOXL, CDKL5, SLC13A5, RP11-124D2.7, NPHS1, KCNH6, LDHBP1, LRG1, HOATZ, LYZ, GRM6, SDR42E1, AC016712.1, MTCO3P21, CFAP418, SFTPB, KIR3DX1,
ZIK1P1, FNIP1, CTTN, GPR12, PPP1CB, WNT9B, C1orf167, YWHAQP5, AGBL4, TOR1AIP2, PDXDC2P, RP11-805L22.2, TOGARAM2, RP11-58E21.1, TTC39C, STAC2, BCAS1, NCCRP1, OTUD6A, MEFV, RP11-288E14.2, BICC1, TBX6, RP11-486A14.1, VSIG1,
RP11-111F16.2, C6orf141, ACTR3C, JAK3, ANKRD45, RP11-74M13.4, FUT1, SPCS2P4, FCRL2, EIF2S3, IKZF3, RPL31P2, EEF1A1P8, SKP1P1, SEC14L4, RP11-52B19.10, TBL1XR1, NR5A2, ATG9B, ZDHHC8BP, BNIPL, ASB18, IAPP, SEC22B, VSTM2A,
MRPS36P1, DRC8, CR1, G6PC2, TTC16, HAMP, MARCKS, RPS16P9, MCF2L2, CIROZ, CCDC27, RP11-234B24.6, RUNX1T1, CAMK2D, TCF23, ATP6V0D2, EPHA10, PIAS1, CYP4B1, AC025335.1, CYP4F11, UPK1B, PRR27, ISLR2, FTLP2,
EEF1A1P2, ONECUT3, LYL1, DMBT1L1, ZNF665, CNBD2, ERO1A, CTCFL, PTAFR, ALDH6A1, TNFSF14, DGKB, RP11-49K24.6, SLC47A1, CAPZA1, PIP4K2A, PTEN, RP11-64K7.1, NUDT19, CEACAM22P, TMPRSS11BNL, ZNF442, ZNF366, APOBEC3G, C12orf60,
EFCAB11, LCLAT1, RSPH3, SAR1A, PABPC1P11, ZNF548, HSP90AA6P, ING1, UBE2D4, GGT6, CTD-2542C24.2, FLG2, FTLP3, MILR1, GPR132, RNF125, SGSM1, DNAJC3, FRRS1L, PTPN7, RP11-439L8.2, RP11-447G11.1, IAH1, NOS1, CACUL1,
SLC22A11, RP11-346I3.2, LA16C-431H6.6, KCNK3, TAS2R4, RPL7P61, DAPL1, MAB21L3, C6orf62, GLRXP3, ZNF470, NDUFB5, C5AR1, PRSS40A, POLN, TRAPPC2, EIF4EP2, CFAP299, RPS24P8, ATP1B4, IFT22, XKR5, CYP46A1, CDC20B, CCDC88B,
RP5-1068B5.1, CHST6, PYHIN1, PIGR, ART3, RP11-365F18.3, LILRA2, TNFRSF9, FAM114A1, CYP1A2, ZFP14, HLA-DQB1, HCAR1, HMGB1P39, ZIM3, OR7E39P, DUSP19, NOTO, CYP3A43, PFKFB1, BOLL, P2RX7, RP11-566K19.12, PSME2P2, PSPN,
RP11-15G8.1, FAM221A, OR7E43P, LDB3, PDILT, AC110926.4, PTGES3L, RSPH10B, RSPH10B2, SLC25A34, PLA2G2D, TMEM68, ZC3H12D, TRPV3, EEF1A1P34, MIER1, CCDC62, CLEC7A, PHACTR1, RP11-9D8.1, CYTH4, SLC26A8, ZNF793, NR1I3, HYAL4,
DNAAF1, BNC2, TRIM73, EYA3, KLHL6, OPRM1, G6PC1, CNOT9, SLC36A3, ABHD1, GFI1B, CSTL1, ETFBKMT, ZNF713, GCNT4, AIRE, MEIS1, TRA2A, NOS2P3, ITGAL, LRRC74B, TMEM239, CNP, RP11-480I12.9, ZNF154,
FFAR4, RP11-85G20.2, STAT2, RPL3P5, FOS, PDS5B, CNKSR3, MKRN9P, NLRP11, PRXL2C, BEX3, CMB9-22P13.1, KLHL35, SH2D3A, SFMBT1, CCDC122, ZNF620, RPL7P33, STMND1, CFAP92, RP11-307A17.2, RP11-77H9.1, VAV1, SPMIP8, Z97634.3
